Organism: Homo sapiens
Source: Probes & Drugs

Targets (4):
- MAPT (microtubule associated protein tau): biochemical pActivity 4.6
- POLB (DNA polymerase beta): biochemical pActivity 4.05
- TDP1 (tyrosyl-DNA phosphodiesterase 1): biochemical pActivity 4.2
- TP53 (tumor protein p53): biochemical pActivity 4.75

Compound: PD232730
